Arrhythmogenic Cardiomyopathy
Homo sapiens, PanelApp Australia gene panels (green: diagnostic grade; amber: borderline; red: low evidence)

This panel was developed and is maintained by VCGS. The panel has been compared against the Genomics England PanelApp 'Arrhythmogenic Cardiomyopathy' panel and against the current gene-disease curations by the ClinGen ARVC group, 03/08/2020.

Parent terms: is a Cardiovascular disorders

Genes on the panel (19):
- CDH2 (cadherin 2): amber, (monoallelic; Arrhythmogenic right ventricular dysplasia, familial, 14, OMIM#618920)
- CTNNA3 (catenin alpha 3): amber, (monoallelic; Arrhythmogenic right ventricular cardiomyopathy; Arrhythmogenic right ventricular dysplasia, familial, 13	MIM#615616) PMID:23136403 PMID:21254927
- DES (desmin): green, (monoallelic; Arrhythmogenic right ventricular cardiomyopathy, MONDO:0016587)
- DSC2 (desmocollin 2): green, (both monoallelic and biallelic (but biallelic mutations cause a more severe disease form); Arrhythmogenic right ventricular dysplasia 11, MIM# 610476; Arrhythmogenic right ventricular dysplasia 11 with mild palmoplantar keratoderma and woolly hair, MI) PMID:17963498 PMID:21062920
- DSG2 (desmoglein 2): green, (both monoallelic and biallelic; Arrhythmogenic right ventricular dysplasia 10, MIM# 610193) PMID:33831308 PMID:39253717
- DSP (desmoplakin): green, (both monoallelic and biallelic; Arrhythmogenic right ventricular dysplasia 8, MIM# 607450; Carvajal syndrome) PMID:15941723 PMID:25765472
- FLNC (filamin C): green, (monoallelic; Arrhythmogenic right ventricular cardiomyopathy) PMID:31924696 PMID:31627847
- JUP (junction plakoglobin): green, (biallelic; Arrhythmogenic right ventricular dysplasia 12 MIM# 611528; Naxos disease MIM# 601214) PMID:16722579 PMID:17924338
- KBTBD13 (kelch repeat and BTB domain containing 13): amber, (monoallelic; Intrinsic cardiomyopathy MONDO:0000591) PMID:36335629
- LEMD2 (LEM domain nuclear envelope protein 2): amber, (biallelic; arrhythmogenic right ventricular cardiomyopathy, MONDO:0016587) PMID:31061923 PMID:26788539
- LMNA (lamin A/C): amber, (monoallelic; Cardiomyopathy, dilated, 1A, MIM#	115200; Arrhythmogenic right ventricular cardiomyopathy) PMID:22199124 PMID:25837155
- PKP2 (plakophilin 2): green, (monoallelic; Arrhythmogenic right ventricular dysplasia 9, MIM# 609040) PMID:33831308
- PLN (phospholamban): amber, (monoallelic; Arrhythmogenic right ventricular cardiomyopathy) PMID:22820313 PMID:33831308
- POPDC1 (popeye domain cAMP effector 1): red, (biallelic; Muscular dystrophy, limb-girdle, autosomal recessive 25 616812) PMID:26642364 PMID:31119192
- RYR2 (ryanodine receptor 2): red, (monoallelic; Arrhythmogenic right ventricular dysplasia 2, MIM# 600996) PMID:11159936 PMID:25041964
- TAX1BP3 (Tax1 binding protein 3): amber, (biallelic; Familial cardiomyopathy, MONDO:0005217, TAX1BP3-related; arrhythmogenic cardiomyopathy) PMID:25645515
- TGFB3 (transforming growth factor beta 3): red, (monoallelic; Arrhythmogenic right ventricular dysplasia 1, MIM# 107970) PMID:15639475
- TMEM43 (transmembrane protein 43): green, (monoallelic; Arrhythmogenic right ventricular dysplasia 5, MIM# 604400) PMID:18313022 PMID:21214875
- TTN (titin): red, (monoallelic; Arrhythmogenic right ventricular cardiomyopathy, MONDO:0016587)
